microRNA set: membrane biogenesis
Species: Homo sapiens
Database: miEAA, miRPathDB GO Biological process mature

microRNAs (7):
hsa-miR-141-3p, hsa-miR-200a-3p, hsa-miR-200c-3p, hsa-miR-214-3p, hsa-miR-3201, hsa-miR-429, hsa-miR-4791
